Factor: EOMES (eomesodermin)
Species: Homo sapiens
Database: ChIP-Atlas target genes
Method: ChIP-seq peaks within 1 kb of the transcription start site, averaged over public experiments; at most 1,000 genes are listed

Genes ranked by mean peak score (1000):
COMMD7, CER1, VENTX, HESX1, HAS3, SLC24A2, TUBA1C, DHX32, DCLRE1C, UBA1, C1QTNF6, DCLK1, ZSCAN25, SELENOP, WARS2, SAMD3, TP53BP1, VOPP1, TIAM1, RUNX1T1, PKDCC, EDN1, ALDH3A2, SMAD3, KLHL4,
ITIH5, ZSWIM4, TP53TG5, SLC7A5, GNB5, ZNF668, GMEB1, C1orf226, NTMT2, ARL14, RASGRP3, HNRNPD, DAOA, ODF4, CTF1, ELAPOR2, RIPPLY1, APOL3, FASTKD1, SOX10, MORN4, PODXL, CSF3R, PPA1, GSTO1,
AMOT, RFFL, MICAL2, SV2B, ZBED8, NCAM1, FSHR, VWF, PCDHGC4, ALKAL2, TRMT112, PRDX5, COMMD2, RNF43, SCAPER, OBSL1, INHA, CCR2, CITED1, EPHX1, ACSS3, DLG2, AKAP9, SNUPN, NLGN1,
CCDC182, PAXBP1, PHC2, TRIP10, ALCAM, GRK6, DDX6, ME2, MAGEB16, CNGA4, TCP11L1, PGPEP1, ACOX3, RCBTB2, LEFTY1, PERP, GLT1D1, ABCD4, ZNF343, SMARCD3, TBX22, UTS2, DACH2, PACC1, HSPB8,
ZSCAN5B, TRIM39, PALB2, MATN3, CDH12, REST, FLVCR2, SP5, CEP20, ZFHX4, CMKLR2, EZH1, FBXO46, ANKRD13A, PPP1R13L, UQCRC2, NUCKS1, UBAP2, ZDHHC22, SLC37A4, NIPAL2, TSPAN11, PRKD1, NPAT, ATM,
SH3D19, PACSIN1, MIOX, STEEP1, SPDYE14, SPDYE10, TNC, VWA5A, ANGPT2, TCP11L2, CRIPTO, VWA5B1, CBX1, GNAI1, ACVR1, AMOTL2, CPN2, UBE4B, TNP1, HMGB4, KCNF1, PHF3, SRRT, LIN28A, PDP2,
CRHR2, ARHGAP19, HNRNPA2B1, CBX3, CALCRL, FBN2, TBC1D8, CDA, RAF1, TOMM34, TNS2, NBN, IL5RA, TLE2, CTBS, S100A10, TTC21B, PLEKHA8, FGF8, ZNF785, PSMD9, HPD, EXOC5, AP5M1, MICB,
TMEM218, DNAJC2, ST7, N4BP2L2, MS4A3, TIMM22, CAB39, ARHGEF15, CAV1, AATF, PITPNM2, TNFRSF19, RCOR2, RASSF6, ARHGEF17, POLQ, CNP, CHN2, CCDC146, ZSWIM5, ST18, SVIL, BBX, SURF6, SERINC3,
PRSS2, BTF3, NDEL1, NCOA1, COQ10A, PDE4D, EHBP1L1, ZNF202, INO80, FDPS, SEMA3C, FAM153B, CA14, NEFM, FAM185A, SLC38A8, ARHGAP21, CLGN, WDPCP, MDH1, WNT3, QSER1, ZNF250, CILP, CEP162,
RIMS1, ERBB2, DPP4, ORC4, MBD5, RND3, ZFP91, GPR68, RPL5, AKAP19, WSB1, TREML1, PARL, TTC39B, SLC29A2, ARHGEF10L, MYO18B, ELOVL6, SYNPO2, GBA1, MAMLD1, FNBP1L, PMEPA1, GATA4, ATP10D,
AKIRIN1, SHTN1, PAK1, LYZL6, LIN54, TCF20, NANP, RPS26, ZNF587B, SCNN1A, ZIC1, LATS2, GREB1, GNG10, IL18R1, ETFB, NEDD4L, ATR, LRIG1, TTI2, SLC27A2, MARK2, WDR81, KAZN, TMED3,
SEMA3E, NMRK2, MECOM, CCN2, TBL1X, ADAR, LIX1, ALPK2, SLC39A1, CREB3L4, NXPH3, SACS, STN1, POU2F1, PIP4K2A, RBSN, OBI1, TMEM92, FOXP4, PARP8, FSTL5, CRYM, AASDH, SETDB2, ODF2,
DGAT2, PDE4B, AP4E1, OR4C12, UNC5D, PKHD1L1, IGF2BP1, ZC4H2, SUCLA2, ZNF853, PIKFYVE, UBE2E1, LUC7L2, INPP5K, FMC1-LUC7L2, FMC1, PGA5, CYTH1, RAD21, ITPR3, MTF2, PLAGL1, PTPN12, CD8A, USF3,
NUDCD1, ETFDH, C4orf46, BCAR3, USP37, CNOT9, KDM2B, GIMAP5, ASIC2, DNAH12, CDHR3, VRTN, SP8, POLR1F, LRRC2, LIMS1, RIGI, SMYD3, FADS2, FADS1, SIRT4, GEMIN7, IRGM, MESP2, CYP19A1,
COL13A1, FAM124A, NUP54, PGAP3, ETV4, EVI5, CDK20, CCDC92, COL9A2, ACTN1, OR51M1, B4GALT3, PDE4C, KIAA1217, HOXA2, FOLR1, SHBG, SAT2, MYO16, HSPA12A, ENO4, SEPTIN4, DHTKD1, CSMD3, TLCD1,
TBXAS1, NEK8, CD320, IFT88, RGS8, RGPD6, RPL13A, PPA2, AP1G1, ADD3, ZNF708, NKAIN2, NAGK, ZIC5, STAR, RABGAP1L, TEX101, RWDD3, RPL38, PREX2, ZNF821, ANO6, ABHD16A, EGFL6, ACKR3,
FBP1, SELENOM, HSPBP1, DAAM1, DNAJB2, C19orf53, SNAI3, PUS10, PPP1R9B, PEX13, CCDC160, ANXA6, PRRT4, GSTT2B, GSTT2, DDT, MYO18A, DDX11, SLC4A10, MIXL1, ZNF286A, CASC3, TEP1, PGA4, IL34,
DCTN1, DHRS13, CEACAM21, TCF7L2, LARS1, TMEM200B, SLC34A2, PCDH17, FGF1, DIAPH3, ZCCHC12, PTPRG, NEB, TMEM9, NODAL, IL4, DFFA, PAM, BDH1, SORBS2, SLC28A3, RAB5IF, GLRX, GALT, CDC27,
ADGRF2P, ORAI3, GYPB, CCAR2, SYT1, TBC1D22A, MC1R, DBT, SNTN, MEGF10, NSMCE4A, ZNF221, SGK3, PDZK1, DENND11, RITA1, POLDIP3, DDX54, MRPS16, GP2, CCDC50, TMEM170B, PLOD2, TMEM106B, DUSP12,
USP53, COPB1, SELENOO, ODAD2, WNT3A, TMC6, SETDB1, PJA1, GDF3, VWA3A, RNGTT, MTHFR, KCP, JMJD1C, DZIP1L, DPYD, RBM7, C11orf71, INPP4B, PWWP3A, RIPOR2, NR2F1, LIN37, HYI, FOXH1,
BRWD3, MYOM1, MGST2, GUCY1A1, CYP3A43, RNF111, PRICKLE1, LARP4, HLCS, GOLGA8A, DYRK3, TUSC3, RRM1, PSMD1, POLE3, MN1, LRP1B, C9orf43, RGSL1, GNG3, BSCL2, ATL2, BBS12, RPTOR, MECR,
RTRAF, GNL3L, TAF4B, NANOG, DAB1, RIPOR3, MLIP, H2AZ1, ETV7, DUSP6, TPD52L2, IQCB1, EAF2, CLCNKB, JAGN1, DKKL1, RHOBTB1, AFF1, TCEAL8, TNFRSF11B, COLEC10, CYP27B1, RDH13, WDR74, RGS9,
GSN, TRMT1, GAS7, AIG1, PDE11A, KLHL6, DAPL1, CPVL, RAI1, NRXN3, CMTM6, CDK7, UCHL5, RO60, IER3, EEF2K, NAPA, SMIM22, SEPTIN12, DKK4, SPEF2, CCDC38, AMDHD1, SOX6, NTRK2,
PLAAT5, FER, TOMM6, TBC1D16, LYSMD3, JADE1, TRAF4, PKM, KDM3A, FRMPD2, IL1R1, CERKL, MTNR1A, GRB10, TUBB8B, SH3PXD2B, EIF4G3, DYNC1I1, DGKD, ZNF771, U2AF2, THRAP3, SOWAHB, UGP2, PCDH15,
JHY, SRPK2, RPS6KA6, FBXW12, ZNF292, SVIP, SLC39A8, RASGEF1A, HADHB, HADHA, GTF2H5, ATG4C, MAP3K12, HPX, CAB39L, ZSCAN22, ZNF81, PLAU, KIFBP, IFI30, CEP85L, SEMA5B, EPHA5, WDR3, LRP10,
GDAP2, DPP9, ZNF562, STK32A, PGA3, MRPS14, GFRA3, UPF2, NEURL4, SFT2D3, SERPINI1, PDCD10, NSMCE1, ZNF521, VDAC3, RPS12, DSCAML1, CAPN14, PTPDC1, LCE3E, LRRC52, CHST4, SET, PAFAH2, OCIAD1,
KIAA0930, BAG2, ARG1, ZNF775, IRAG1, GATB, BAIAP2, ZZEF1, RAB30, PYDC5, IFI16, CYB5D2, CPD, AGPAT4, TAF12, MUSK, ETV3, TMEM144, COG3, ARHGAP25, AMFR, ESR2, ALG10B, PAX2, IFRD2,
ZNF839, SPART, SLITRK2, PRDM10, EYA1, SDC2, FXR1, TTF1, EOLA1, ZNF28, SAXO2, PREPL, NOD1, LPAR1, EFL1, CKM, CCDC97, CXorf58, CREB5, CAPRIN1, TNRC6B, SERBP1, LYST, FAM3C, APOBEC3D,
NIPAL1, HBP1, DPY19L1, CNGA1, ACSL1, MAP1B, LARP1, CUEDC2, ADGRL2, NFATC4, REG1B, PBK, PARG, HHAT, ETV1, UIMC1, PKD1, FBLN1, CDC7, ATAD2, SPTBN1, LHX4, PRRC2B, PROZ, GSC,
SLC7A3, PRIM1, DYNC2I1, ROCK1, RAB38, C9orf72, KLHL32, GRN, TTK, TRIM67, DNAJC6, CKMT1B, ARF3, RESF1, LIN28B, HOPX, TM9SF4, SHQ1, IL17RD, CAMTA1, DLL3, CWC25, ATP2B4, TOR2A, OR11H6,
ID2, FOXO3B, ANK2, ZFP62, PROS1, HEPH, EIF3D, GLCCI1, CALM1, MAP1LC3C, UBE2H, NME6, F11R, RHOT2, FOXA2, CLDN2, CIBAR1, DDX31, ZNF646, IGFBP4, GGH, DCLRE1B, AP4B1, LINS1, ASB7,
APOBEC3G, TMEM74B, TBC1D9, SMG5, SLC4A2, POGLUT3, CDK5, CACFD1, TSPAN18, TRIM37, TMEM186, PMM2, NPEPPS, LCE3A, GRAMD2B, GALNT8, ARHGAP28, ADORA1, CPE, NUDT15, ZNF649, CCDC90B, USP24, TBC1D8B, CIAO2A,
XKR8, STX3, RFC1, GRIA3, GCLM, FAM8A1, STAG2, SETD5, PTPN9, FAM151A, ETS2, CNPY1, ALPK3, TIPE1, PDZRN4, KMT5C, IRF9, ARRB1, APOLD1, SYT2, METTL25B, PLK3, ISG20L2, RAPGEF2, PPRC1,
P2RY10, ZNF148, MNT, GAP43, APOL2, STAG3, SH2D4B, SEC62, RAD51, GPC2, SRR, SMG6, ATF7-NPFF, ATF7, ALKBH2, TWSG1, TMEM164, SNAPC3, SCPEP1, RGS5, RASD2, INIP, HEXB, C1orf210, LOC388282,
COPS4, BORCS7, ZNF639, MARCHF6, EDNRB, ZNF114, PKD2, GIPR, RPS11, PAN3, MFAP4, TBC1D19, PIP5KL1, HPS6, ANKDD1B, ZFP64, MYBPHL, FXR2, FLVCR1, RIMS2, ARL8B, ZNF804A, HAX1, ESCO1, CTNNA2,
MCUB, USP1, TBCC, SMAD7, PRSS1, PKP4, ODF2L, BICRAL, UCKL1, MORN3, CSNK1E, ZDBF2, TMSB10, PSD3, MITF, IGF2, SLC36A1, FBXL5, SOCS2, NHS, DPYSL2, COL4A6, TBPL1, MRPS15, FGGY,
COLEC12, TFAP4, RBP7, NBEA, DNAJC10, ZNF207, EVX1, ARMC1, ACIN1, ZSWIM7, TTC19, RPAIN, NUP88, NCOA6, EEF1A1, ATP23, TTLL7, CMSS1, ABCF3, ZFP36L1, VIRMA, TTC5, PRKAA1, ESCO2, CD33,
APLN, MDM4, GNAI2, DNMBP, DNAJC27, TMC2, STXBP3, PRCC, SH3BGR, CRPPA, SNX16, TMEM177, PTK7, RAB18, GTF2IRD2B, FXYD7, ZNF326, WDHD1, SOCS4, REEP2, FAM240C, AHCYL1, ZBTB42, WRAP53, TP53,
SPRED1, IGF2BP3, HSD17B7, CDC42EP3, PSMB5, OGA, GLUL, UFSP2, ST6GAL1, SIGLECL1, RUBCNL, LNPEP, GPR15, DHRS3, SPAG17, CUL4B, BRPF1, MEF2A, CYP2R1, ARHGEF37, SNRNP70, MATCAP2, KCNRG, ANLN, LYPLAL1,
DKK1, TOM1L1, SH2B3, MED9, ELOA, CCNG2, CCDC107, UBB, THSD7A, RNPEP, CEP70, ZNF589, NEUROG1, H4C12, BAMBI, ANKRD1, ACCS, TCEA2, PEX2, PEX11B, CLDN18, CHCHD10, TMEM72, SKIC2, NELFE
